dicycloverine
Homo sapiens, DrugCentral

Targets (16):
- CHRM1 (cholinergic receptor muscarinic 1): antagonist; mechanism of action; pKi 9.079; gpcr
- CHRM2 (cholinergic receptor muscarinic 2): antagonist; pKi 6.6; gpcr
- CHRM3 (cholinergic receptor muscarinic 3): antagonist; mechanism of action; pKi 9.033; gpcr
- CHRM4 (cholinergic receptor muscarinic 4): pKi 9.386; gpcr
- CHRM5 (cholinergic receptor muscarinic 5): pKi 8.767; gpcr
- DRD3 (dopamine receptor D3): pKi 6.386; gpcr
- HRH2 (histamine receptor H2): pKi 5.796; gpcr
- HTR2A (5-hydroxytryptamine receptor 2A): pKi 7.161; gpcr
- HTR2B (5-hydroxytryptamine receptor 2B): pKi 6.082; gpcr
- HTR2C (5-hydroxytryptamine receptor 2C): pKi 6.611; gpcr
- HTR6 (5-hydroxytryptamine receptor 6): pKi 5.847; gpcr
- KCNH2 (potassium voltage-gated channel subfamily H member 2): pKi 4.773; ion channel
- SCN1A (sodium voltage-gated channel alpha subunit 1): pIC50 4.55; ion channel
- SCN2A (sodium voltage-gated channel alpha subunit 2): pIC50 4.55; ion channel
- SCN3A (sodium voltage-gated channel alpha subunit 3): pIC50 4.55; ion channel
- SIGMAR1 (sigma receptor chaperone 1): pKi 8.686; membrane receptor
